regulation of inflammatory response to wounding
Sus scrofa, Gene Ontology annotations

Any process that modulates the frequency, rate or extent of the inflammatory response to wounding.

Identifier: GO:0106014
Parent terms: is a regulation of inflammatory response; is a regulation of response to wounding
Regulates: regulates inflammatory response to wounding
Child terms with annotated genes: negative regulation of inflammatory response to wounding (5); positive regulation of inflammatory response to wounding (2)
Aspect: biological process
Evidence codes: IEA electronic annotation

Genes annotated directly (1):
- ALOX5 (arachidonate 5-lipoxygenase): involved in, IEA

Further genes annotated to more specific terms (5):
CD24, EXTL3, IL33, MDK, PTPN6
